Set: prosthetic
Species: Homo sapiens
Database: Harmonizome dataset GeneRIF Biological Term Annotations
Set type: biological term
Association: gene-biological term associations from literature-supported statements describing functions of genes
Measurement: association by literature curation

Genes (15):
ALB CXCL8 CYP2B6 DEFA1 IFNG IL1B IL6 MB MBL2 PRG4 TGFB1 TLR2 TLR4 TNF TNFSF11
